Organism: Homo sapiens
Source: Enrichr library lncHUB lncRNA Co-Expression
Set type: genes whose expression correlates most with the named gene across public RNA-seq samples
Resource: https://amp.pharm.mssm.edu/lnchub/

Genes (100):
CYP8B1 HPR RIDA LEAP2 CFHR1 APOF HAAO AGXT F2 ARG1 CYP2C8 C8B SPRYD4 ITIH3 SLC38A4 SERPINF2 PON1 APOH SAA4 ADH1A CYP4A22 CYP4F2 SERPIND1 GPT SLC22A1
PLGLB2 PLG SERPINA4 ACOT12 C8A ABCG5 LPA KLKB1 A1BG PROC RDH16 APOC4 TTC36 C4BPB APCS ITIH4 F12 CPN2 ABCG8 APOC3 C8G AMDHD1 UGT2B10 HAO1 AMBP
PROZ CYP2C9 HSD17B6 APOA5 F13B PLGLB1 C6 ADH6 ASGR2 ITIH1 GLYCTK A1CF ALB RBP4 CFHR2 F7 ASGR1 MASP2 MST1 GCKR HPX SLC2A2 HP PIPOX TFR2
UPB1 SERPINA10 FUOM SLC27A5 OTC SARDH CPB2 PXMP2 ANGPTL3 F9 ADH4 CA5A KNG1 ABCC6 SLCO1B1 SLC10A1 ANG GYS2 NR1I3 AKR1D1 MAT1A FTCD F11 IL27 AFM

Gene set: F11-AS1
